Organism: Mus musculus
Source: Enrichr library MGI Mammalian Phenotype Level 4 2024
Set type: genes associated with a phenotype
Resource: http://www.informatics.jax.org/

Genes (20):
Agtpbp1, Atxn7, Bsn, Cabp4, Ccdc66, Cngb1, Egflam, Erc2, Gja10, Gnb3, Grk1, Impg2, Lamb2, Myo7a, Pde6b, Pde6d, Prom1, Reep6, Spata7, Tlr4

Set: Abnormal Retina Rod Cell Morphology MP:0001005
